Gene set: PC(20:3(8Z,11Z,14Z)/18:0)
Species: Homo sapiens
Database: Harmonizome dataset HMDB Metabolites of Enzymes
Link: http://www.hmdb.ca/metabolites/HMDB08399
Set type: metabolite
Association: protein-metabolite associations by manual literature curation
Measurement: association by literature curation

Genes (77):
ABCB4, APOA5, ARFGAP1, ATP10A, ATP10B, ATP10D, ATP11A, ATP11B, ATP11C, ATP8A1, ATP8A2, ATP8B1, ATP8B2, ATP8B3, ATP8B4, ATP9A, BDH1, CEPT1, CHKA, CHPT1, CLC, LCAT, LPCAT1, LPCAT2, LPCAT3,
LRAT, LYPLA1, LYPLA2, MOGAT2, PCTP, PCYT1A, PCYT1B, PEBP1, PEBP4, PEMT, PITPNA, PITPNB, PITPNM1, PITPNM2, PITPNM3, PLA2G10, PLA2G12A, PLA2G12B, PLA2G15, PLA2G1B, PLA2G2A, PLA2G2C, PLA2G2D, PLA2G2E, PLA2G2F,
PLA2G3, PLA2G4A, PLA2G4B, PLA2G4C, PLA2G4D, PLA2G4E, PLA2G4F, PLA2G5, PLA2G6, PLB1, PLCD3, PLD1, PLD2, PLD3, PLD4, PLD6, PLSCR1, PLSCR2, PLSCR3, PLSCR4, PLSCR5, PLTP, PNPLA6, PTDSS1, SCGB1A1,
SGMS1, SGMS2
